# activation of MAPKK activity (GO:0000186)

Organism: Caenorhabditis elegans
Source: WormEnrichr library GO Biological Process GeneRIF Predicted zscore
Set type: genes predicted for the term from their co-expression with genes already linked to it

Genes (200):
nhr-88 sup-37 efk-1 lin-59 C15H9.4 dep-1 F32B5.6 sdc-3 adm-2 ptp-3 fhip-1 nhr-5 pqn-87 cyld-1 tag-77 mtm-3 camt-1 unc-68 inx-10 aakg-1 daf-8 zoo-1 trpp-8 cbp-1 lfe-2
wnk-1 C36B1.9 Y71G10AR.4 egl-10 fnip-2 agef-1 unc-40 mml-1 rpi-2 vps-11 ssl-1 F25F8.1 dnbp-1 Y39G10AR.11 mtm-5 rin-1 wdfy-3 ppk-3 vhp-1 spc-1 myrf-2 olrn-1 nxf-1 tbc-9 cpt-1
gei-17 nhl-2 pde-2 R11F4.1 lrp-2 cam-1 klp-4 egl-4 Y50D7A.8 hir-1 hipr-1 ncr-1 egl-27 F46G10.2 lpr-2 pek-1 unc-53 hgap-2 T04C9.1 cst-2 jac-1 wdr-23 plc-1 sel-2 tftc-1
pld-1 sma-9 let-765 ztf-17 lrk-1 plx-1 nurf-1 frm-7 tat-5 mig-38 cebp-1 rrf-2 ptp-1 par-1 F39C12.1 oga-1 mnk-1 rbc-1 shn-1 gei-8 ztf-7 ten-1 lat-1 piki-1 epg-5
Y43F8C.3 tub-2 cmtr-1 tol-1 akap-1 M02E1.1 phka-1 daf-2 miz-1 gldi-2 C24A8.6 rpm-1 snx-13 dip-2 F59E12.6 plx-2 unc-14 daf-4 frm-4 trpp-9 hpo-11 gck-4 tent-5 nhr-45 K02A6.3
egl-8 mca-3 rbc-2 egl-44 unc-16 rhgf-3 hda-4 pezo-1 unc-116 rme-8 ikke-1 Y75B8A.13 F26F12.3 ipla-2 unc-73 Y57G11C.18 cest-26 lst-6 vps-50 B0511.12 C34F6.10 unc-26 clr-1 bris-1 lin-14
tbc-14 mrck-1 gon-2 chc-1 unc-70 vab-1 ced-7 ret-1 snx-27 magi-1 sax-7 R05D3.12 zfp-1 phkb-1 ZK688.5 fln-2 hecd-1 nte-1 enpl-1 marc-6 rabx-5 syx-2 hum-1 nlr-1 let-526
F28C1.3 tps-1 exc-5 sma-1 rig-4 hif-1 gldi-3 cdh-1 mlk-1 C44H9.5 pis-1 gcy-22 dapk-1 K10C3.4 prk-1 nhx-4 T28B11.1 ced-1 Y71H2B.8 frm-10 unc-44 toe-4 kpc-1 ttc-17 vab-10
